# mitochondrial membrane

Organism: Homo sapiens
Source: Harmonizome dataset GO Cellular Component Annotations 2015
Set type: cellular component

Either of the lipid bilayers that surround the mitochondrion and form the mitochondrial envelope. (Gene Ontology, GO_0031966)

Genes (563):
SLC25A4, OPA1, EPHA4, MTCH1, NDUFA10, ATXN3L, COX7A2L, MYOC, HSD3B1, RNF185, MRPS27, SLC25A24, KMO, MT-ND4, MRPS15, SLC44A1, SFXN2, SPART, TIMM44, STING1, OTC, COQ2, SFXN3, TST, MARCHF5,
TSPO, ATP5MC2, MRPL3, VDAC2, NDUFB1, MRPS21, MRPS30, SLC25A51, MT-ND4L, ETFDH, SLC27A3, SLC25A38, SDHA, CYB5R3, MRPS18A, MRPL10, CNP, MRPS11, ATCAY, PRODH2, PRODH, UCP3, NDUFB11, MRPL18, GOT2,
HK2, CPT1C, MRPS9, SLC25A12, VDAC3, TIMM13, CYB5B, AIFM1, BOK, GHITM, COX20, SHMT2, MT-CO3, SPATA19, MSTO1, HIGD1A, MRPS12, GSTK1, MRPL11, SLC25A10, TIMM10, SLC25A33, TIMMDC1, FPGS, ATP5MC1,
SDHC, CYCS, MT-ND6, COX4I1, ASPNAT, SLC25A31, MT-ND2, NDUFS1, HCCS, NDUFS5, NDUFS2, PTCD3, COX8A, MFN1, HERC2, BCL2L2, NDUFA11, ABCB6, BAD, NDUFV3, ATP5PD, TOMM34, DNAJC15, NDUFB6, ALAS2,
COX11, MT-ND5, MT-CYB, MRPS17, SLC25A18, ATP5F1A, CABS1, TIMM8B, HMGCL, PMAIP1, SLC25A26, NDUFA1, CPS1, EXOG, MRPL9, CDS2, NDUFB7, NDUFV1, CPT1A, GATM, MRPS33, COX6C, SLC25A5, ANXA1, SFXN5,
HTRA2, MRPS22, RPS3, ACADVL, GIMAP5, MRPL23, SRC, NDUFV2, IDH2, NDUFS7, MRPS34, PGS1, ST20, ATP5PF, PMPCA, ERAL1, MCU, SFXN4, UQCC3, MRPS23, ATF2, MICU1, NDUFS8, MRPS26, UCP1,
USP30, HAAO, MTOR, CLPX, NDUFB3, MAVS, UQCR10, TAFAZZIN, PGAM5, TIMM9, ACSL4, MRPL21, GK, VAMP1, SLC25A42, COASY, MRPL55, IMMT, TIMM10B, CPOX, FUNDC1, SUCLG1, GPAM, ABCB10, MRPL54,
SCO1, NDUFAF4, CSDE1, MRPL32, NDUFS4, NDUFA5, NDUFC2, MRPL51, NDUFA13, ABCA8, ACSL5, IKBKE, MRPL33, NDUFS6, ACADL, ABCG2, DAO, ACACB, COX16, TIMM22, CISD2, MTARC2, MT-CO2, MRPL22, COQ4,
SLC25A43, SORD, SLC3A1, UQCC1, SLC25A20, SLC25A16, SLC25A39, EFHD1, SLC25A28, PPP1R15A, LETM1, HSPD1, SLC9B2, MRPS28, MRPL12, MT-ATP6, SLC25A14, CYP11B1, ECI1, CRLS1, COQ8B, PINK1, MTG1, COQ7, TK2,
BCL2L10, MRPL50, MRPL53, MRPL4, NDUFA8, COQ10A, MPST, COQ10B, SLC25A53, UBIAD1, BNIP3, HSD3B2, MRPL39, MRPS14, RNF5, NDUFA2, PNPLA7, NDUFAF6, FAHD1, SFXN1, SLC25A25, GPAT2, MRPL42, UCP2, COX7C,
AKAP1, NDUFB8, UQCRB, KGD4, AFG3L2, NLRX1, PLSCR3, TIMM17B, SLC25A36, COXFA4, AMBRA1, NDUFA7, LDHD, SNN, MT-CO1, STARD13, CHCHD1, MRPL27, HIGD2A, MTX1, VDAC1, MIEF2, CPT1B, APOOL, MRPS18C,
ATP5ME, NDUFB2, MAPK8IP1, SLC25A3, GRAMD4, SAMM50, ATP5MF, MGST1, SLC25A32, MTX2, MFN2, MPC2, SNPH, ATAD3B, MRPS10, TTC19, ATP5MC3, MTCH2, PC, VRK2, DHRS1, MRPL17, MRPL38, HMGCS2, NDUFB10,
SLC25A41, RPS6KB1, GCDH, TIMM50, AK2, RMDN3, DAP3, SLC11A2, MTX3, COX7B, COX8C, NDUFS3, PLD6, DNAJC11, ACAA2, MPC1L, NDUFB9, CHCHD3, BCL2A1, UQCR11, MYO19, OMA1, OGDH, ABCB7, C19orf12,
ATAD3A, GJA1, MCL1, MPC1, COX14, NDUFA9, SLC25A48, MRPL46, MRPL37, MRPS24, SLC25A45, SH3GLB1, TYMS, FECH, THEM4, PPOX, MT-ND1, GUF1, POLG, SLC25A6, CYP27B1, FLVCR1, RAB11FIP5, NME4, UQCRH,
SQOR, MT-ND3, BRI3BP, RNF144B, SMCP, CARD19, SLC25A11, SLC25A27, GPD2, OXA1L, UQCC2, MRPS7, TMEM126A, PLA2G4A, MRPL1, CYP27A1, ACAT1, ATP5F1D, CRAT, UQCRC1, FNDC1, GRPEL2, ATP5PO, SLC25A46, CYC1,
SDHB, MRPL58, ASS1, CLU, NDUFAF3, UQCRQ, LETM2, HSD17B10, SLC25A29, SLC25A15, CYB5A, ATP5MG, MT-ATP8, NDUFAB1, SLC25A35, COX5A, FKBP8, PGR, MRPL44, MDH2, OCIAD2, MRPS18B, MPV17, CYP11B2, YME1L1,
HK1, DHODH, SLC25A37, MPV17L2, SCO2, BCL2L1, MRPL34, RDH13, DHFR2, CHCHD6, GPER1, DDX3X, LRRK2, MRPL30, BDH1, MRPS6, SLC25A30, SLC25A44, COX5B, BCL2, APEX2, MRPL47, IFI27, MRPS16, TIMM17A,
TOMM40L, PPP2R2B, ABCB8, NIPSNAP1, BID, DNAJC19, TMEM70, TIMM8A, AIFM3, BIK, LGALS3, PSEN1, MTARC1, SDHD, BCL2L13, SLC25A52, MRPL48, MRPL35, ABCD3, DMAC2L, SLC25A19, PMPCB, MRPL40, COX6B1, MAOB,
TRAP1, PRKCA, REEP1, MRS2, ROMO1, ALDH18A1, SPG7, MFF, MOAP1, SLC25A22, NDUFA6, SLC25A13, SLC25A40, ABCA12, MRPL13, PSEN2, NDUFB4, MRPL36, ALDH3A2, LETMD1, LPIN1, PLN, ATXN3, RSAD2, NDUFC2-KCTD14,
CKMT2, SLC25A2, AIFM2, HADHA, PARL, SPATA18, SLC25A34, PHB2, AGPAT5, SLC25A21, BAX, BMF, DNM1L, SLC25A47, ATP5F1B, BAK1, CISD1, L2HGDH, TIMM23, MRPL19, MIEF1, MAOA, MRPS5, IMMP1L, PDK4,
CHDH, ATP5PB, ACSL3, CYP24A1, NDUFA12, ATP5F1C, ACADS, MLXIP, COX15, MTHFD2L, MRPS35, ACSL1, MTFP1, FGR, SPNS1, MRPS31, TMEM14C, CPT2, NDUFB5, BNIP3L, SLC25A23, BCL2L11, NDUFC1, HADHB, MRPL14,
UQCRFS1, MRPL41, HADH, STOML2, SLC25A1, AGK, PI4KB, PEMT, COX10, MRPL2, STAT3, MRPL43, MRPL49, NDUFA3, VAT1, COX6A1, MTG2, GK2, CASP8, NNT, UQCRC2, MCCC1, MICOS10, SOD2, TMEM126B,
MRPL20, MRPS25, MRPL16, MRPL28, ACAD11, MRPL15, ACSL6, TOMM22, PHB1, AURKAIP1, RAF1, MRPL24, MRPL52

Link: http://amigo.geneontology.org/amigo/term/GO:0031966
